Set: Globus pallidus, internal segment
Species: Mus musculus
Database: Enrichr library Allen Brain Atlas
Set type: genes expressed above or below the brain average in a brain structure
Resource: http://www.brain-map.org/

Up-regulated or higher (301):
Igfals, Evi2a, Stat5a, Ankrd53, Tmem120b, Il17a, Apol6, Enpp6, OR5J2, Slc2a2, Spsb2, Prss41, Pigm, Ebf4, Scn5a, Ccn5, Opn1sw, As3mt, Acer3, Trmt2b, Btg4, Pax6, Tnni1, Slc12a7, Wdr5,
Apln, Rassf6, Gpr82, Olfml1, Otud7b, Tmem65, Isl1, Pnliprp2, She, C4ORF26, Itih2, Arhgap23, Kcns3, Ifng, Krt27, Slc3a1, Ptgfr, Glul, Opalin, Gata3, Evx2, Rai14, Ppp1r3g, Wdfy4, Drd2,
Adamts13, Tprg1, Vash2, Zbtb39, Blm, Npepl1, Crisp2, Pax5, Cstf3, Wfdc5, C19ORF38, Plcxd3, Cldnd2, Eml6, Peds1, Aspa, Pyroxd2, C14ORF93, Coch, Pdcd1, Slc25a21, Foxi2, Ucma, Adamts4, Abca9,
Pde7b, Galnt6, Hoxb8, Lzic, Sec11c, Polr1f, Slc12a4, Mcoln2, Mtrr, Ncaph, Tspan8, Fli1, Plekhg1, Stoml3, Hepacam, Acbd7, Rhoh, Mybph, Nme4, ZNF35, Myo1d, Smad7, Nup210l, Esrrg, Carns1,
C3ORF33, Ddah1, Ywhaq, Grpel2, Elovl1, C11ORF94, Adarb2, Sap30bp, Ntrk1, Frmd8, Mnx1, Lim2, Ift52, Vegfc, ZNF623, Slc23a1, Sema3c, Ints4, Rtkn, Nkpd1, Pcdhb3, Ikzf2, Prr5l, Mia2, Tcp11x2,
Ccr1, Elovl5, Scin, Wdr64, Capn13, Cdc42ep2, Slc44a1, Fa2h, Zswim1, Gemin5, Ppp1r14a, Sytl4, Spem1, Irak4, Spc24, Oprd1, Tdp2, Sgms2, Gpr83, Slc25a13, Gna12, Slc12a2, Zp2, Otop3, Pabpc4,
Fam151b, Eps8l1, Trpm1, OR7C1, Map2k6, Ufsp1, Ddx4, Gnaz, Atp8b3, Ghrl, Gsn, Tbc1d22a, Pir, Csrp1, Rasgrp4, Or5a1, Alk, Syde1, Mcam, Myo15a, Olig1, Pigb, Svopl, Gamt, Cldn11,
Isoc1, Grin2d, Gjc3, Aqp5, Ccdc116, Senp8, Tmcc1, Fcer1a, Poglut2, Cd44, Sgk2, Secisbp2l, Kprp, Adcy10, Il5ra, Tiparp, Sema3e, Tert, Cd9, Slc10a4, Slc25a26, Gadd45b, Pgm5, Osmr, Golga7,
Casp6, Adora2a, Tecta, Tdrd1, Tacr1, Ankrd28, Magi3, Otud6a, Gjc1, Hmgcll1, Sra1, Birc7, Lancl3, Il36g, C6ORF15, Creb5, Fabp4, Ero1b, Taf6l, Gpx1, Mrpl1, Socs6, Cd5, Samd5, Nat8,
Or6a2, Sh3d19, Ush2a, Bmper, Noto, Fhdc1, Kcnj16, Rasd2, Lef1, Mobp, Ptchd3, Npc2, Arhgef10, Itk, Usp6nl, Htra4, Alg8, Megf10, C3ORF14, Rccd1, Plcb2, Itgb4, Tnnt1, Prss42, Gatm,
Ptger4, Sord, Ngfr, C11ORF74, Spast, Il27ra, Smagp, Zfp641, Gltp, Aurkc, Amdhd1, Clic4, Sox10, C2cd3, Mef2a, Cyth2, Unc5b, Nubpl, Dcbld2, Ccnj, S100g, Fam234a, Vangl1, Itgb1, Taf7l,
Trpc7, Ttyh2, Rab31, Vmo1, Cdh23, Cxcr4, Smyd1, Slc22a15, Esrrb, Spn, Rab33b, Stk24, Cpa3, Or4k2, Emx1, Tspan2, Trim42, Med20, Stard9, Tlr3, Plekhb1, Rassf10, Tmem8b, Ccl20, Cldn16,
Ccdc27

Down-regulated or lower (300):
Abcb4, Abt1, Adam21, Adam33, Adamts12, Ahctf1, Akr1d1, Alkbh3, Angpt1, Dao, Arrdc2, Arsj, Art5, Asb5, Atf3, B3gnt7, B3gnt8, Bbox1, Bdnf, Brca2, Brwd1, C12ORF71, C16ORF54, C17ORF74, C22ORF23,
C2ORF42, Ca8, Casp2, Casp8, Casr, Cavin2, Ccdc38, CCL13, Ccl17, Ccne2, Ccnl1, Cd3g, Cd7, Cebpg, Cept1, Chchd4, Chd1l, Chd2, Chfr, Chmp2b, Cib3, Clec1a, Clybl, Cndp1, Cnga4,
Cnih2, Cntf, Col5a2, Cox4i2, Cpsf4l, Cr1l, Crocc, Cspp1, Cul4b, Cxcr2, CYP4F2, Daxx, Dcaf10, Dcx, Ddx3x, Dedd2, Disp3, Dmtf1, Dnaaf5, Dnase1l1, Dppa4, Dram1, Drc3, Dusp4, E2f3,
Ebf2, Edem1, Eif3k, Emg1, Emilin2, Ephb3, Etfb, Fam76a, Fam8a1, Fam98b, Fastkd5, Fcho2, Fgf23, Fnip2, Folr2, Fpgs, Fsip1, Fundc1, Fut4, Gata2, Gata4, Ggcx, Ghr, Gimap4, Glce,
Gli1, Glis3, Golga5, Gpr160, Gpr180, Gpx2, Gpx5, Gtf2a2, Gtf3c2, Hck, Hdac4, Hdac7, Herc6, Hipk3, Hltf, Hmgcs2, Hormad1, Hoxb6, Hoxc6, Htatip2, Ifnk, Ift54, Igfbp5, Il1r2, Ing1,
Ints12, Jaml, Jph2, Kcnmb1, Kctd21, Kdelr2, Kdm6a, Kif12, Kif17, Kirrel2, Klhl34, Lats1, Layn, Lcn6, Lctl, Ldhc, Leo1, Lrr1, Lrrc52, Lsm2, Lyrm1, Lztfl1, Mageb16, Marchf4, Mefv,
Mettl1, Mier3, Minpp1, Mmp28, Morn1, Mpl, Msl3, Mvp, Myo1e, Nab2, Ncf4, Nipal1, Nr1d1, Tec, Nsun6, Nt5dc1, Ntrk3, Nubp2, Nudcd2, Nufip1, Or13j1, OR1S1, Or6b1, Or6n1, Osbpl1a,
Ostn, Ovca2, P2rx2, P3h1, Pak4, Pcbd2, Pcdha7, Pcdhac1, Pcdhgb1, Pdk4, Peli2, Pgc, Pilra, Pilrb1, Pkd2l1, Pla2g10, Plxnb2, Pold2, Pou2f3, Ppih, Ppm1g, Pskh1, Ptcra, Ptrh2, Pts,
Rad1, Ralgps2, Rbm14, Rbm17, Rbm27, Rcor2, Rd3, Rem1, Rfx1, Rgs1, Rhbdf1, Rnf144a, Ros1, Rpl5, Rtp1, Sall3, Scamp4, Scgn, Sec22a, Sema4c, Sh2d1b1, Slamf9, Slc16a9, Rfc1, SLC22A25,
Slc5a1, Slc61a1, Slc6a14, Slfnl1, Smad9, Snrnp35, Snrpb2, Sp1, Spaca7, Specc1l, Spef1, Sprr1a, Spry4, Srd5a3, Srl, Srsf11, Stag1, Stk31, Ston1, Sucnr1, SULT1C3, Susd2, Sycn, TAS2R4, Tbc1d23,
Tbc1d8b, Tbx6, Tcea3, Tespa1, Tex264, Thnsl2, Tlr8, Tmed1, Tmed3, Tmem171, Tmem95, Tmprss12, Tmtc4, TNFRSF10A, Tnfsf18, Tnfsf8, Tnn, Tpsg1, Tram2, Trib1, Trip6, Trmt11, Trp53i13, Trpm6, Tyw3,
Uap1l1, Ubash3a, Ube2d3, Ube2e1, Ube3a, UGT2B28, Ugt2b5, Upf2, Usp15, Usp21, Vangl2, Veph1, Vkorc1, Wfikkn1, Wnt7b, Xrra1, Ypel1, Zbtb24, Zbtb49, Zfp1, Zfp628, Zfp661, Zmym4, ZNF208, ZNF627
